PPP3R2 (Homo sapiens): relations recorded in curated interaction databases

PPP3R2 interacts with ANKRD33B (BioGRID) [PMID 33961781]; APC (IntAct/BioGRID) [PMID 24412244]; AURKA (IntAct/BioGRID) [PMID 24412244]; BUB1 (IntAct/BioGRID) [PMID 24412244]; CCND1 (IntAct/BioGRID) [PMID 24412244]; CD14 (IntAct/BioGRID) [PMID 21988832]; DLC1 (IntAct/BioGRID) [PMID 24412244]; DYNLL1 (BioGRID) [PMID 32296183]; FBXW5 (BioGRID) [PMID 33961781]; FBXW7 (IntAct/BioGRID) [PMID 24412244]; GSK3A (BioGRID) [PMID 33961781]; KRT34 (BioGRID) [PMID 32296183]; MAP2K7 (BioGRID) [PMID 33961781]; MLH3 (IntAct/BioGRID) [PMID 24412244]; MOSPD2 (BioGRID) [PMID 33961781]; MSH2 (IntAct/BioGRID) [PMID 24412244]; NFATC1 (BioGRID) [PMID 33961781]; NFATC3 (BioGRID) [PMID 33961781]; PDGFRL (IntAct/BioGRID) [PMID 24412244]; PPP3CA (BioGRID) [PMID 32296183, 33961781]; PPP3CB (BioGRID) [PMID 33961781]; PPP3CC (BioGRID) [PMID 33961781]; PTPN12 (IntAct/BioGRID) [PMID 24412244]; PTPRJ (IntAct/BioGRID) [PMID 24412244]; RAB32 (BioGRID) [PMID 32296183].
PPP3R2 interacts with RCAN1 (BioGRID) [PMID 33961781]; SIK3 (BioGRID) [PMID 33961781]; SMAD4 (IntAct/BioGRID) [PMID 24412244]; TFCP2 (IntAct/BioGRID) [PMID 25416956]; TMEM200A (BioGRID) [PMID 33961781]; VPS25 (BioGRID) [PMID 33961781].
PPP3R2 is affected by calcium(2+) (IntAct) [PMID 8631904, 9660947, 11015619, 11123943, 14681455, 15757646 and 8 more]; iron(3+) (IntAct) [PMID 8631904, 9660947, 11015619, 11123943, 14681455, 15757646 and 8 more]; zinc(2+) (IntAct) [PMID 8631904, 9660947, 11015619, 11123943, 14681455, 15757646 and 8 more].
PPP3R2 is in a complex with AKAP5 (IntAct) [PMID 11015619, 14681455]; CALM2 (IntAct) [PMID 8631904, 9660947, 11015619, 11123943, 14681455, 15757646 and 8 more]; PPP3CA (IntAct) [PMID 8631904, 9660947, 11015619, 11123943, 14681455, 15757646 and 8 more]; PPP3CB (IntAct) [PMID 8631904, 9660947, 11015619, 11123943, 14681455, 15757646 and 5 more]; PPP3CC (IntAct) [PMID 8631904, 9660947, 11015619, 11123943, 14681455, 15757646 and 5 more].